Phenotype: heat sensitivity: increased (ricinoleic acid)
Species: Saccharomyces cerevisiae S288C
Database: Saccharomyces Genome Database phenotype annotations
Parent terms: is a heat sensitivity: increased

Genes whose perturbation gives this phenotype (1):
- RSP5 (NEDD4 family E3 ubiquitin-protein ligase): conditional, classical genetics, elevated temperature (37°C), inhibition of growth at elevated temperature; reversed by treatment with ricinoleic acid or FK506 in PMID:31867745
